Organism: Homo sapiens
Source: Enrichr library GeDiPNet 2023
Set type: genes associated with a disease
Resource: http://gedipnet.bicnirrh.res.in/

Genes (34):
- SPARC (secreted protein acidic and cysteine rich)
- GNAI2 (G protein subunit alpha i2)
- CDKN1A (cyclin dependent kinase inhibitor 1A)
- PIK3CA (phosphatidylinositol-4,5-bisphosphate 3-kinase catalytic subunit alpha)
- NRAS (NRAS proto-oncogene, GTPase)
- RB1 (RB transcriptional corepressor 1)
- PRKAR1A (protein kinase cAMP-dependent type I regulatory subunit alpha)
- KCNQ1OT1 (KCNQ1 opposite strand/antisense transcript 1)
- MED12 (mediator complex subunit 12)
- CTNNB1 (catenin beta 1)
- BAP1 (BRCA1 associated deubiquitinase 1)
- H3-3A (H3.3 histone A)
- EGFR (epidermal growth factor receptor)
- CDKN2A (cyclin dependent kinase inhibitor 2A)
- CDKN1C (cyclin dependent kinase inhibitor 1C)
- KCNQ1 (potassium voltage-gated channel subfamily Q member 1)
- APC (APC regulator of Wnt signaling pathway)
- TERT (telomerase reverse transcriptase)
- H19 (H19 imprinted maternally expressed transcript)
- CDKN2B (cyclin dependent kinase inhibitor 2B)
- CDKN1B (cyclin dependent kinase inhibitor 1B)
- IGF2 (insulin like growth factor 2)
- IGF1R (insulin like growth factor 1 receptor)
- ZNRF3 (zinc and ring finger 3)
- TP53 (tumor protein p53)
- RRM1 (ribonucleotide reductase catalytic subunit M1)
- H19-ICR
- MEN1 (menin 1)
- TOP2A (DNA topoisomerase II alpha)
- ABCB1 (ATP binding cassette subfamily B member 1)
- CDKN2C (cyclin dependent kinase inhibitor 2C)
- DAXX (death domain associated protein)
- BRAF (B-Raf proto-oncogene, serine/threonine kinase)
- GNAS (GNAS complex locus)

Gene list: Adrenocortical Carcinoma
